Phenotype: Flattened humeral epiphyses
Species: Homo sapiens
Database: Human Phenotype Ontology gene annotations
Identifier: HP:0003895
Synonyms: Flattened end part of long bone in upper arm
Parent terms: is a Flattened epiphysis; is a Abnormal humeral epiphysis morphology

Genes with this phenotype in their diseases (1):
- TONSL (tonsoku like, DNA repair protein): SPONASTRIME dysplasia (ORPHA:93357, occasional)
